Curated Gene Ontology annotations of one organism
Evidence codes: IDA direct assay; ISS sequence or structural similarity

cytoplasm (cellular component, GO:0005737)
- RpS23 (Small ribosomal subunit protein uS12): located in, ISS

cytosolic small ribosomal subunit (cellular component, GO:0022627)
- RpS23: part of, ISS

extracellular region (cellular component, GO:0005576)
- VSNA1 (Defensin): located in, IDA PMID:11439245

rough endoplasmic reticulum (cellular component, GO:0005791)
- RpS23: located in, ISS

cytoplasmic translation (biological process, GO:0002181)
- RpS23: involved in, ISS

defense response to Gram-negative bacterium (biological process, GO:0050829)
- VSNA1: involved in, IDA PMID:11439245

defense response to Gram-positive bacterium (biological process, GO:0050830)
- VSNA1: involved in, IDA PMID:11439245

Organism: Dermacentor variabilis
